Organism: Homo sapiens
Source: ChEA3 tissue library, fibroblast
Content: genes co-expressed with the factor in samples of this tissue

Co-expressed genes (300):
DNAAF8, TMEM14DP, RP11-771F20.1, SMARCE1P1, SPRYD3, RP11-465N4.2, RP3-342P20.2, RALBP1, HMGB1P45, AOC4P, SPDYE21, RP11-434D12.1, RP11-305B6.1, COL27A1, LENG9, RCVRN, KBTBD12, RP11-3D23.1, GSTM4, RP11-546B8.5, FGF9, RPL21P112, NCBP3, MAP1S, RP11-701I24.1,
RP11-464D20.2, RP11-151F5.2, MTND1P15, EFHC2, DAZAP1, GSTT4, ZNF497, CTD-2290C23.2, RABGGTA, ARHGEF18, HOXA5, GTF2IRD1, TMEM14B, RP11-401E5.2, TBC1D2, BCL2L13, LRRC3, AC008132.13, NPM1P33, CTC-329H14.1, CTRL, TIMM8B, SLC11A1, GNB1L, C11orf68,
SLC8B1, DNAH9, PHKG1, RP5-994D16.12, PROSER2, EIF5P1, HSPA8P7, ABC8-43014700C16.1, RP1-196A12.1, IL17C, RP11-162A23.5, NPM1P39, E2F6, NIFKP9, NDUFB4P8, FAM204BP, GAPDHP72, TKFC, SRP54-AS1, AGPAT3, AC006335.11, CTC-412M14.5, SRP68, MT1DP, AC074338.4,
VPS13D, ST8SIA3, FUT1, F2RL3, RP11-616K22.1, HSD17B13, RAB4B, DGCR5, ST13P5, MED13P1, YBX1P10, RP11-629O1.4, AGBL2, HDDC2, HELQ, PPP2R5B, SLC7A9, RP11-420K14.6, STK10, ZNF322P1, BRI3BPP1, AS3MT, TEPSIN, CNNM1, HMGB1P24,
LRRC58, RP11-252I14.2, KCNA4, ZNF490, RP11-529H20.3, RNF214, ZNF407, ANKMY1, FUT8, FAM3A, MRE11, ZNF335, NME2, CD40LG, KIAA0930, ZFHX4, RP11-525G12.1, CTD-2192J16.22, CYBC1, GNB2, YBX1P1, NR1H2, MRO, HOXB5, RBM43,
AC074019.2, MAPT, RBM41, YIPF3, RAX2, CTC-471F3.5, CDK15, RP11-367E12.4, LINC01556, RP11-475C16.1, MLIP, TSPAN19, SRP72P2, GTF2IP23, RPS6P20, COMMD10, APBA3, FAHD2CP, SUCLG1, ZNF394, RP11-404P21.9, ZACN, DELE1, RP11-689J19.1, PTENP1,
FAM238A, ZNF34, CYP2B6, TCEAL4, C3orf62, TMEM160, PYROXD2, RPL5P4, PGAM1, USP5, EIF2D, CFL1, ANGPT4, OR7E24, TTC21A, GGACT, DDX50, RDH5, ACTG1P17, BORCS6, PTGR1, NFKBIL1, RP11-347C12.3, EID2, CTC-479C5.12,
EIF5AP2, ASNSD1, AVPI1, MIF4GD, TRMT112, LAMTOR4, TAF1A, ELF5, TBXAS1, TRADD, GFM1, FAM222B, RPP25L, HMBS, RANBP3, RP11-369K16.1, TMEM231, OR7E35P, BACC1, IDUA, RPL21P131, E4F1, IGIP, AC007394.3, LIMS2,
ANKZF1, TSHZ3, ZBTB48, RP11-681H10.1, ATP6V0C, RP11-617J18.1, RPS3AP2, TMEM143, RPL36A-HNRNPH2, TSGA13, GRN, RP11-401L13.4, CINP, REX1BD, KEAP1, TMCC2, PSMF1, TUBB6, DPP7, CACNB1, VPS9D1, MZT1P2, RTL8C, RP11-358L22.2, TP53I13,
PDAP1, ZNF524, MRPL23, SLC38A5, FASTK, FADD, GPX1, RUNDC1, NAGA, POTEF, TNFRSF1A, FCGRT, MEMO1P3, HSF1, CST3, GLIS2, ZNF503, NPDC1, IQSEC1, GLI4, CTD-2370N5.3, ZNF316, SLC38A7, BBLN, SYCP2,
PNKP, RP13-130D24.1, CROCCP2, TMEM115, STIMATE, MED18, GFER, RNASEK, G6PD, TBC1D17, GOLGA2P11, TPRA1, CORO1B, RPS7P1, BEX3, SIGLEC8, AGPAT2, FOXJ2, TMEM260, SCAND1, SPNS1, ENDOV, EMP3, AKR1C6P, PRDX5,
FPGS, RP3-435K13.1, WBP1, EIF3G, SP140L, GLT8D1, DYNLRB1, SLC39A13, TCTN1, CRAT, ARRB1, RPS6KA4, NOP9, SAXO1, UBE2J2, SCAMP4, MST1R, MPG, SLC75A1, ZCCHC24, RP1-37M3.8, PCOLCE, TINF2, TRIM8, QTRT1

Transcription factor: ZNF446 (zinc finger protein 446)
